Organism: Homo sapiens
Source: miEAA, miRBase Seed family mature

microRNAs (2):
hsa-miR-3178, hsa-miR-10394-3p

microRNA set: GGGCGCG
